Organism: Homo sapiens
Source: Gene Ontology annotations
Aspect: cellular component
Evidence codes: IBA biological aspect of ancestor; IDA direct assay; IEA electronic annotation; ISS sequence or structural similarity; TAS traceable author statement

Genes annotated directly (10):
- PIKFYVE (phosphoinositide kinase, FYVE-type zinc finger containing): is active in, IBA | located in, IDA PMID:30612035; IEA
- DMBT1 (deleted in malignant brain tumors 1): located in, IDA PMID:10485905
- ANXA3 (annexin A3): located in, IDA PMID:7526843
- HVCN1 (hydrogen voltage gated channel 1): located in, IDA PMID:24415791; TAS; IEA
- CLEC4E (C-type lectin domain family 4 member E): is active in, ISS; IEA
- PIP4P1 (phosphatidylinositol-4,5-bisphosphate 4-phosphatase 1): is active in, IBA | located in, ISS; IEA
- SLC11A1 (solute carrier family 11 member 1): is active in, IBA | located in, IDA PMID:12070036; IEA
- SLC15A2 (solute carrier family 15 member 2): is active in, IDA (part of macrophage) PMID:20406817 | located in, IEA
- PIP4P2 (phosphatidylinositol-4,5-bisphosphate 4-phosphatase 2): is active in, IBA | located in, ISS; IEA
- MPEG1 (macrophage expressed 1): is active in, ISS; ISS (part of dendritic cell) PMID:37347855 | located in, IEA

Genes annotated directly: located in, IEA (36):
APPL2, RAB23, MCOLN1, INPP5B, OCRL, MTMR4, RAB11A, TLR1, RAB22A, RAB11FIP1, RAB11B, RILP, RAB39A, RAB7B, RAB8A, CORO1A, RAB8B, IRGM, TLR6, RAB43, RAB5A, RAB34, LAMP2, VAMP7, RAB32,
TLR2, SLC48A1, DNM2, RAB10, RAB9B, RAB9A, SYT7, RAB20, SLC9A9, RAB38, RAB31

Genes annotated directly: located in, TAS (24):
- ATP6V0A2 (ATPase H+ transporting V0 subunit a2)
- TAP2 (transporter 2, ATP binding cassette subfamily B member)
- B2M (beta-2-microglobulin)
- ATP7A (ATPase copper transporting alpha)
- VAMP3
- ATP6V0E2 (ATPase H+ transporting V0 subunit e2)
- SEC22B (SEC22 homolog B, vesicle trafficking protein)
- VAMP8
- ATP6V0C (ATPase H+ transporting V0 subunit c)
- ATG12 (autophagy related 12)
- CALR (calreticulin)
- PIK3R4 (phosphoinositide-3-kinase regulatory subunit 4)
- RAC2 (Rac family small GTPase 2)
- STX4 (syntaxin 4)
- TAP1 (transporter 1, ATP binding cassette subfamily B member)
- ATP6V0A1 (ATPase H+ transporting V0 subunit a1)
- ATP6V0E1 (ATPase H+ transporting V0 subunit e1)
- SNAP23 (synaptosome associated protein 23)
- CYBA (cytochrome b-245 alpha chain)
- ATP6V0B (ATPase H+ transporting V0 subunit b)
- CYBB (cytochrome b-245 beta chain)
- ATG5 (autophagy related 5)
- ATP6V0A4 (ATPase H+ transporting V0 subunit a4)
- PIK3C3 (phosphatidylinositol 3-kinase catalytic subunit type 3)

Genes annotated directly: located in, TAS; IEA (12):
ATP6V0D1, ATP6V0D2, HLA-A, HLA-B, HLA-C, HLA-E, HLA-F, HLA-G, HLA-H, RAB7A, TAPBP, TCIRG1

Further genes annotated to more specific terms (1):
LAMP1

GO term: phagocytic vesicle membrane
The lipid bilayer surrounding a phagocytic vesicle.
Identifier: GO:0030670
Synonyms: phagosome membrane
Parent terms: is a endocytic vesicle membrane; part of phagocytic vesicle
Child terms with annotated genes: early phagosome membrane (3); phagolysosome membrane (2)
